Organism: Homo sapiens
Source: miEAA, NPInter mature

microRNAs (49):
- hsa-miR-433-3p
- hsa-miR-4251
- hsa-miR-29a-3p
- hsa-miR-548h-5p
- hsa-miR-548k
- hsa-miR-569
- hsa-miR-501-3p
- hsa-miR-30e-3p
- hsa-miR-655-3p
- hsa-miR-1272
- hsa-miR-1255a
- hsa-miR-6884-5p
- hsa-miR-548w
- hsa-miR-3166
- hsa-miR-548j-5p
- hsa-miR-134-5p
- hsa-miR-493-5p
- hsa-miR-1322
- hsa-miR-744-3p
- hsa-miR-580-3p
- hsa-miR-32-3p
- hsa-miR-559
- hsa-miR-548g-3p
- hsa-miR-324-3p
- hsa-miR-506-3p
- hsa-miR-567
- hsa-miR-548b-3p
- hsa-miR-1255b-5p
- hsa-miR-491-3p
- hsa-miR-668-3p
- hsa-miR-30a-3p
- hsa-miR-3118
- hsa-miR-30d-3p
- hsa-miR-548i
- hsa-miR-548l
- hsa-miR-1284
- hsa-miR-586
- hsa-miR-30c-1-3p
- hsa-miR-2053
- hsa-miR-485-3p
- hsa-miR-548a-5p
- hsa-miR-548d-3p
- hsa-miR-30b-3p
- hsa-miR-548c-3p
- hsa-miR-205-5p
- hsa-miR-4318
- hsa-miR-802
- hsa-miR-877-3p
- hsa-miR-106b-3p

microRNA set: MTHFD1
